T69-Brown-Adipose Female 4W
Rattus norvegicus, Enrichr library MoTrPAC 2023

Set type: genes responding to endurance training in rat tissues
Resource: https://motrpac-data.org/

Up-regulated or higher (53):
- AABR07021596.3
- AABR07022113.1
- AABR07028998.1
- AC117919.1
- AC139391.1
- Cct8l2 (chaperonin containing TCP1 subunit 8 like 2)
- Cd5 (Cd5 molecule)
- Cetn3 (centrin 3)
- Col23a1 (collagen type XXIII alpha 1 chain)
- Col25a1 (collagen type XXV alpha 1 chain)
- Col4a3 (collagen type IV alpha 3 chain)
- Dbt (dihydrolipoamide branched chain transacylase E2)
- Dcdc2a (doublecortin domain containing 2a)
- Depdc1b (DEP domain containing 1B)
- Edil3 (EGF like and discoidin domains 3)
- Gabpb1l (GA binding protein transcription factor, beta subunit 1-like)
- Gmnc (geminin coiled-coil domain containing)
- Gns (glucosamine (N-acetyl)-6-sulfatase)
- Gpbp1l2 (GC-rich promoter binding protein 1-like 2)
- Hcn3 (hyperpolarization-activated cyclic nucleotide-gated potassium channel 3)
- Ibsp (integrin-binding sialoprotein)
- Kcnip2 (potassium voltage-gated channel interacting protein 2)
- Kiss1r (KISS1 receptor)
- LOC102555924 (uncharacterized LOC102555924)
- LOC108348096
- LOC108348130
- Lrrc74b (leucine rich repeat containing 74B)
- Ltb (lymphotoxin beta)
- Mmp11 (matrix metallopeptidase 11)
- Ms4a6bl1 (membrane-spanning 4-domains, subfamily A, member 6B-like 1)
- Mup4l4 (major urinary protein 4 like 4)
- Natd1 (N-acetyltransferase domain containing 1)
- NEWGENE_1311937 (transmembrane protein 125)
- Nkx6-3 (NK6 homeobox 3)
- Nup210l (nucleoporin 210-like)
- Pfkfb4 (6-phosphofructo-2-kinase/fructose-2,6-biphosphatase 4)
- Plat (plasminogen activator, tissue type)
- Plekhs1 (pleckstrin homology domain containing S1)
- Pnck (pregnancy up-regulated nonubiquitous CaM kinase)
- Pnma2 (PNMA family member 2)
- Polr2h (RNA polymerase II, I and III subunit H)
- Rec114 (REC114 meiotic recombination protein)
- Rfxap (regulatory factor X-associated protein)
- Scrt1 (scratch family transcriptional repressor 1)
- Sec1 (secretory blood group 1)
- Serp2 (stress-associated endoplasmic reticulum protein family member 2)
- Slc30a2 (solute carrier family 30 member 2)
- Slc5a8 (solute carrier family 5 member 8)
- Smad9 (SMAD family member 9)
- Tmem196 (transmembrane protein 196)
- Tnnt2 (troponin T2, cardiac type)
- Ucn (urocortin)
- Zbtb33 (zinc finger and BTB domain containing 33)

Down-regulated or lower (82):
- Ocstamp (osteoclast stimulatory transmembrane protein)
- Mfap4 (microfibril associated protein 4)
- Fcer2 (Fc epsilon receptor II)
- Tnfaip8l2 (TNF alpha induced protein 8 like 2)
- Slc36a3 (solute carrier family 36, member 3)
- Ciita (class II, major histocompatibility complex, transactivator)
- Nefl (neurofilament light chain)
- Ccr8 (C-C motif chemokine receptor 8)
- Ankrd48 (ankyrin repeat domain 48)
- Hunk (hormonally upregulated Neu-associated kinase)
- Bhlha15 (basic helix-loop-helix family, member a15)
- AABR07065823.2
- Hes5 (hes family bHLH transcription factor 5)
- F7 (coagulation factor VII)
- Prkcb (protein kinase C, beta)
- Dsg1 (desmoglein 1)
- Tmprss3 (transmembrane serine protease 3)
- Stra6l (STRA6-like)
- Aldh18a1 (aldehyde dehydrogenase 18 family, member A1)
- AABR07028523.1
- Traf3ip3 (TRAF3 interacting protein 3)
- Cotl1 (coactosin-like F-actin binding protein 1)
- Dsg3 (desmoglein 3)
- Vsig2 (V-set and immunoglobulin domain containing 2)
- Marchf10 (membrane associated ring-CH-type finger 10)
- Hnf1a (HNF1 homeobox A)
- Mfsd6l (major facilitator superfamily domain containing 6-like)
- Cdh4 (cadherin 4)
- AABR07050288.1
- Nfam1 (NFAT activating protein with ITAM motif 1)
- E2f8 (E2F transcription factor 8)
- AABR07055805.1
- B3gnt3 (UDP-GlcNAc:betaGal beta-1,3-N-acetylglucosaminyltransferase 3)
- Irf8 (interferon regulatory factor 8)
- Ccl20 (C-C motif chemokine ligand 20)
- Pilrb1l1 (paired immunoglobin-like type 2 receptor beta 1 like 1)
- Parpbp (PARP1 binding protein)
- Fgf23 (fibroblast growth factor 23)
- AABR07065750.2
- AABR07044354.1
- AABR07051670.1
- AABR07001392.1
- AABR07034730.3
- Eef1akmt3 (EEF1A lysine methyltransferase 3)
- AC096430.2
- Oc90 (otoconin 90)
- AABR07002700.1
- Wdr62 (WD repeat domain 62)
- Scnn1g (sodium channel epithelial 1 subunit gamma)
- Ccr4 (C-C motif chemokine receptor 4)
- NEWGENE_1311937 (transmembrane protein 125)
- Mkx (mohawk homeobox)
- Pik3cb (phosphatidylinositol-4,5-bisphosphate 3-kinase, catalytic subunit beta)
- Armh3 (armadillo-like helical domain containing 3)
- Spag4 (sperm associated antigen 4)
- Gga2 (golgi associated, gamma adaptin ear containing, ARF binding protein 2)
- AABR07039328.3
- Igkvl15 (immunoglobulin kappa variable like 15)
- Gbp7 (guanylate binding protein 7)
- AABR07006033.1
- Runx2 (RUNX family transcription factor 2)
- AABR07055792.1
- Zfp599 (zinc finger protein 599)
- AABR07051692.1
- Ighg1 (immunoglobulin heavy constant gamma 1)
- Rup2l1 (urinary protein 2 like 1)
- Ehf (ets homologous factor)
- Gna15 (G protein subunit alpha 15)
- Ripk4 (receptor-interacting serine-threonine kinase 4)
- AABR07052894.1
- Erich2 (glutamate-rich 2)
- Lcp1 (lymphocyte cytosolic protein 1)
- AABR07051639.1
- Zp3 (zona pellucida glycoprotein 3)
- LOC120102704 (small nucleolar RNA SNORA17)
- AABR07065699.4
- AC109737.1
- AABR07071195.1
- Melk (maternal embryonic leucine zipper kinase)
- Asb2 (ankyrin repeat and SOCS box-containing 2)
- Ago4 (argonaute RISC component 4)
- AABR07044635.2
